histone methyltransferase complex (GO:0035097)
Rattus norvegicus, miEAA, GO Annotations indirect mature

microRNAs (1):
- rno-miR-18a-5p
